Organism: Homo sapiens
Source: GTRD 20.06 (part 9 of 18)
Method: at least one ChIP-seq meta-cluster of the factor in the promoter, -1000 to +100 bp from the transcription start site

Bound genes, continued:
LINC01951, AC010196.1, AF111169.2, ENSG00000225914, ABHD4, C1orf21-DT, EIF1AX-AS1, TBC1D29P, PGGT1B, ENSG00000226905, ENSG00000249367, ENSG00000250400, ENSG00000227011, ENSG00000283554, MIR3929, ACAD10, SLCO4A1, ENSG00000267173, UBALD2, HHIP-AS1, ENSG00000233491, PSME2P3, C8orf58, AC078842.2, PPIAP49,
PDCL3P6, AL008638.4, GLB1L, C1GALT1, AC009087.1, RNA5SP332, RPS15AP13, EFCAB3, UBE2Q2P1, ENSG00000225328, YWHAH, ENSG00000222174, TUBB4BP4, SPMAP1, AC005480.1, SPIN4, AC103925.1, ATF5, RNU6-491P, CCDC126, LIPT2-AS1, NTAN1, MIR208A, MRPL1, PMS1,
SFI1, ENSG00000235432, RN7SKP62, NFE2, PRTFDC1, LGI3, TMOD2, VEZT, TLR4, SORCS1, AC026462.4, MIR575, LOC105374943, CFAP46, NCKAP5-AS2, SLC47A1, FAM181A-AS1, ENSG00000226840, DYNLL2, LOC107986178, AC092162.2, ZNF383, ENSG00000279549, ENSG00000224547, U62317.1,
GOLGA6L26, ENSG00000261304, ENSG00000174977, ENSG00000250118, CEP152, RADIL, ENSG00000254879, RNA5SP275, CLIC3, ENSG00000250461, LY6G6F, SACK1G, MIR4495, ENSG00000280776, PRIMPOL, TOGARAM1, NUMA1-AS1, ENSG00000230035, A1BG, MROH2A, ENSG00000231079, RUNDC3A, LINC02168, ENSG00000254593, CBX3P2,
AC004888.1, LOC124900393, ENSG00000233405, ENSG00000276105, WBP4, RAD51C, RPL7AP43, AC005920.4, SNRNP25, AF064858.3, C9orf163, LINC01350, LINC03093, FIRRM, LINC01833, MIR1244-4, ATP6V0D1-DT, IFNGR1, BABAM2, NUP43, SNRPB2, RAPH1, RRAGB, CYP21A1P, ENSG00000224302,
DPM1, SEL1L2, RPL10P15, UBIAD1, AC108002.1, PROP1, ENSG00000231837, PRPSAP2, HAUS7, CYYR1-AS1, CHMP1B2P, OR10W1, SLC16A13, AC008035.1, ENSG00000253885, RPL36AP21, XKR7, CEPT1, RPL36AP46, PALS1, AC069185.1, RPL9P26, RNU6-406P, ZDHHC3, ENSG00000251204,
ATP5MG, LOC124905349, MPV17L2P1, IGFLR1, NADSYN1, EEF1A1P24, MARCOL, ARL14EPP1, NMRK1, ENSG00000230183, MIR23C, ENSG00000260289, YIF1A, MIR23B, MLH3, SLC45A4, LORICRIN, AC022498.1, FXR1, RAB25, AL732323.1, CFAP157, MIR7-3HG, RNF135, ENSG00000250910,
AC147651.3, RN7SL2, ENSG00000249743, NPIPB8, PGK1P2, MYORG, PLET1, ENSG00000176933, ADAT2, ENSG00000244265, WWC3, AC063923.2, AP002008.1, NEUROD2, AC009630.3, MIR17HG, AL022318.1, LOC101927609, ENSG00000249898, LOC124902178, ENSG00000283064, FMO2, ARL2, ENSG00000272927, AC010320.1,
AL357140.2, MIR147A, RPL22, CAPN9-AS1, GPR84, RNU6-705P, TNFRSF21, SYNCRIPP1, MUSK, PRDM2, CIMAP1B, AL136141.1, A2M-AS1, ENSG00000273571, CTB-30L5.1, NECAB2, CASTOR1, AC023421.1, CCDC88B, STN1, CASKIN1, SIRLNT, ANAPC7, BMAL2, ZFHX4,
RAB3IP-DT, RN7SL370P, LINC01331, MBD2, RN7SL408P, ENSG00000176183, SERPINE2, LINC00327, ZNF843, PLA1A, BPGM, DNTTIP2, ARHGEF17-AS1, ENSG00000269776, ARMCX6, ENSG00000275400, CEACAM6, ENSG00000231579, SNORD43, SPHK1, MEX3C, MSRB3, RAB3GAP2, LINC00382, LOC100421465,
ENSG00000250529, ENSG00000228274, ADRA1B, PASK, ENSG00000241112, LOC101928937, ADAMTSL4, C5orf15, ENSG00000279397, FAM234B, ENSG00000122872, ABI3BP, LOC105377543, MNDA, PRECSIT, AC113347.4, ENSG00000213612, ENSG00000223436, AC077690.1, RNU11-5P, ENSG00000219149, AC022819.1, ENSG00000263366, ENSG00000276156, MAMDC4,
HEPH, LPXN, BATF3, RNU6-509P, SLC17A6, TMPRSS15, ENSG00000230198, SLC22A8, CYC1, ENSG00000271486, ENSG00000219163, RPL23AP80, GPX6, AL512380.2, PRRX2-AS1, DNAJB12, MIR3074, ENSG00000269516, ENSG00000264186, ARID5B, ADH5, MBLAC2, CALHM5, P2RX5-TAX1BP3, AC025271.4,
RNU6-20P, F10-AS1, ENSG00000279557, ENSG00000265342, VILL, AC094105.1, RN7SKP254, ENSG00000230037, ENSG00000233081, AC108676.1, RPS15AP17, GIRGL, ADAMTS19, ENSG00000263620, AL359182.1, CCDC50, CRTC1, UPK3A, AC104118.1, RNU6-377P, KIAA1143, AC092336.1, LOC124903398, NPIPA1, AKR1B1,
SNORD14D, AC073517.1, ENSG00000264876, LY6G6C, SIX6, AC092794.2, ENSG00000246100, ENSG00000227755, ANGPTL2, AL513327.1, RN7SKP195, ENSG00000225415, ENSG00000228901, NAXD, MIR302D, ACTMAP, CST1, KDM8, LENG8, AC116158.2, ENSG00000224887, FZD5, LINC01784, MIR6867, CT62,
ENSG00000235497, AC005042.2, AC015674.1, LOC124904732, ENSG00000272205, ENSG00000237782, ENSG00000234689, ETV6, NIF3L1, MIR4445, TGILR, QKI, ENSG00000273724, KRT8P43, SLC6A9, ORMDL1, ENSG00000280205, RNU6-523P, RNA5SP88, TP63, FUNDC1, FDPSP5, CYTH3, RPL7AP5, GLYR1P1,
ENSG00000228037, RHCG, ENSG00000274409, CD6, TVP23CP3, ENSG00000224087, RBPMS-AS1, AL512310.2, ENSG00000279526, PYDC2, OR8D1, ENSG00000242634, CASR, RPS18P11, EIF4BP8, ENSG00000279011, SP8, EEF1A1P45, ENSG00000233037, PPCDC, TSPYL2, IL9RP6, RAB6D, NEXMIF, SMAGP,
ENSG00000262141, AC096558.2, AC011978.2, AC068599.1, MED12L, GCNT3, GLMN, HMGB3P10, ENSG00000236562, ENSG00000253843, ENSG00000243038, RPL23AP97, ARHGEF1, ENSG00000253778, ENSG00000235532, LINC02997, ENSG00000279811, SLAMF7, AC005606.2, GZF1, LOC105370532, AC002401.3, SIGLEC1, TMEM151A, VN1R4,
CTPS2, RN7SKP48, ENSG00000213587, ENSG00000226553, AP3M1, LSM4, CFAP184-OT1, FHIP2B, SYCN, HIVEP3, AC012501.2, BMP1, JAG1, ENSG00000271361, ENSG00000228432, AC093838.1, ENSG00000267153, AC100830.2, AC112236.2, BRIX1, CNTN3, PSME4, WIPI1, MIR6726, NTAN1P3,
NAGK, NR4A2, KLHDC4, ENSG00000235926, ENSG00000261007, ENSG00000280085, CHCHD2P11, AC009509.4, SUGT1P1, TFPI, ITGA6, LINC02985, MIR3945, GBX1, ENSG00000218274, LOC100419859, MIA2, ENSG00000266190, VRTN, SPAG4, OR5K2, ENSG00000229931, DDX31, ENSG00000280233, PPWD1,
NPY1R, ENSG00000267591, ENSG00000255239, RNU6-997P, AGPAT4, ENSG00000232576, ACSF3, SNORA59A, PEX19, PRMT2IP, CSNK2A2, MTND6P7, LOC124904613, AC093915.1, MBOAT7, MIR7515, WFIKKN2, EHHADH-AS1, ZNF8-DT, ENSG00000236615, IGHA2, S100A8, BNIP3P15, ENSG00000229092, ENSG00000267609,
ENSG00000235804, ENSG00000226986, RNU6-939P, RAP1GAP2, PER3, IDH3B, FMO5, ENSG00000277492, GNA12, KLKB1, ENSG00000220370, HMX2, FOS, ENSG00000281676, ENSG00000271159, TAGLN3, ENSG00000256221, ENSG00000258082, LOC124901165, MDFIC, AC010401.2, PYCR2, ENSG00000239445, LINC01531, FBXO30,
TTLL7, SPMIP6, YWHAQ, ENSG00000247699, ENSG00000235410, AL121768.1, KCNB1, SCAF4, RANBP10, ENSG00000255113, ENSG00000280407, ENSG00000227857, LOC105378305, FHAD1, INTS10, FEZF1-AS1, RNU2-15P, KPRP, PCDH20, USHBP1, BLMH, SH3BGRL2, AC006487.2, AC025257.1, CCDC22,
LOC100420800, ENSG00000275527, ZC3H11A, LOC100129844, TSPY26P, AC109322.1, EIF4E2, SAMD7, ENSG00000225475, MCEE, MED17, PAX4, ANAPC15P2, AL133353.1, ENSG00000254618, HTR3E, LOC105372146, CROCCP3, ENSG00000278997, LINC02285, NRTN, LPP, ENSG00000272502, ENSG00000125514, NFIB-AS1,
IFNAR1, CFAP20DC, ADAM19, APEX1, LOC101929460, MTND6P18, PHGR1, RNU6-470P, ENSG00000226054, MSANTD2, PJA1, ENSG00000258826, RNU6-987P, TARDBPP2, CLDN12, EGLN2, ATF4, AC102797.1, AP004550.1, MIR7155, FRG2KP, PHLPP2, TMEM52, CEACAM22P, ENSG00000223457,
OR3D1P, AC008406.3, ANKRD49, LINC01257, ARIH1, ENSG00000250767, PANX1, RAB9A, HNRNPA3P5, TPMTP4, CCN1, ENSG00000279880, MGA, AL109811.2, HS3ST4, SENP5, WNK3, ENSG00000280010, ENSG00000260152, CHRNA10, SNORD93, H2BC2P, RNU6-287P, ENSG00000213871, PFDN1P2,
ENSG00000263729, DLD, GP2, LMTK1, NOTCH2, ENSG00000264714, ENSG00000275294, ENSG00000231881, AC023421.2, ENSG00000283117, ENSG00000263107, ENSG00000233246, AC093722.1, AP003500.1, POLR1F, MIR6815, ENSG00000254308, LINC02026, SLC25A12, GPAT2P2, LINC02611, RPL27P10, ENSG00000254610, RNU6-373P, SIGIRR,
JPT1, ENSG00000249472, LINC01409, KAZALD1-DT, LOC100128059, ENSG00000205105, RN7SL596P, LOC100419503, ANKHD1-EIF4EBP3, MIR4320, ZNF69, B3GAT3, MIR5739, RPGR, TBC1D13, RNU6-1177P, AL513165.1, KRT18P67, RN7SL222P, RNA5SP297, PRPF19P1, SPAG6, AP001625.2, LOC101928565, AC021016.2,
ARAP2, PPP1R2, MFSD11, KIRREL2, IREB2, KIF27, ENSG00000247373, ENSG00000279986, RPL5P30, ANGPTL1, RN7SL16P, ENSG00000249786, PDE8B, ENSG00000238224, GPRIN1, ENSG00000261608, RN7SL741P, ZNF473-AS1, RN7SL635P, ENSG00000249338, NPHP3-ACAD11, CD80, AP000477.1, ESYT2, GOPC,
NPC2, ZEB2-AS1, SMIM11P2, AKR1B10P2, ENSG00000271137, NUAK1, ENSG00000278236, SMAD9, BLOC1S6, HTR5A-AS1, OR2N1P, KRTAP5-6, MIR223HG, ARPP19, PATE3, ENSG00000280252, FANCB, AC026992.1, WDR12, MIR31, RNU6-1053P, GINS2, ENSG00000241810, ZNF200, ARID5A,
MIR662, RHBDF2, SCYL3, MIR4501, AC007991.2, AC096588.1, AP000777.1, AP1S2, ENSG00000266251, SATB2, CCDC121, DUX4, ENSG00000280300, AC004449.1, TTBK2, RTRAF, BFSP2, TH, AC090948.3, CCDC90B, ENSG00000278234, EOLA1-DT, ENSG00000232298, SDHAF3, AC100835.1,
ENSG00000279845, ENSG00000250031, PDCD2L, LOC124905166, ENSG00000267385, ENSG00000228804, B4GALT1-AS1, NUCB1, RPS4XP14, LINC02757, ALKBH6, PDLIM1P3, NLRP5, C1QL2, MIR4731, RNY3P3, CASC20, RPS18P13, LINC02305, CCNQ, ENSG00000236285, LOC124900792, RPL23AP62, CRIP3, SLC60A2-DT,
ENSG00000282508, CFAP65-AS1, ENSG00000224309, LOC124900341, LOC403312, AC020891.3, OFD1P17, UTP14A, NAP1L3, LINC00681, DOCK6, DEFB122, POU6F2-AS1, SNORD19, AMDHD1, AC011747.2, LINC02587, WHAMM, PPCS, KLRB1, AC092634.4, VMA12, MIR3978, SQLE-DT, DENND5B,
ENSG00000279370, NLRP10, RNU6-439P, AHCYL2, ENSG00000269145, PREPL, TXNL4B, AC008494.3, IGKJ4, ENSG00000241434, GARIN1B, ENSG00000247381, FUBP1, BMPR1AP1, CIB1, FAM86C2P, SLC1A7, FBXW11, ENSG00000280394, SERPINI1, USP46, LOC124902940, MIR623, LOC124904778, SPOP,
DUSP4, DIO1, CFAP263, AC078889.1, AC097487.1, MTND4P1, ENSG00000262294, TMPRSS4, MRPS9, FITM1, ZNRF3, PINLYP, AC005277.2, LINC00174, YRDCP3, RPS21P6, RN7SL612P, RAB37, NOVA1-DT, ENSG00000264340, ENSG00000230990, AC079921.2, RNU6-1172P, ZRSR2, ARHGAP42-AS1,
ENSG00000272162, LINC01523, LINC02688, ENSG00000230025, AL512283.1, KCNC3, HEMK2, SREK1IP1, ENSG00000225681, RN7SL35P, CNKSR2, EAF1, ENSG00000240338, CRMP1, ECSIT, TMTC4, VPS37D, RWDD4, PPP1R14B-AS1, ENSG00000255568, MTATP6P22, HSD17B13, CLDN22, ERLEC1, MIR4685,
ENSG00000258519, MIR587, CADM2-AS2, NUDT19P4, RPS14P1, AC005197.1, RASD1, CRTAM, AC013726.1, CEACAM16-AS1, CCNYL1, LINC01625, RNU2-7P, LMAN2L, AL358452.1, REP15, LOC105370473, ENSG00000271578, TRBV20OR9-2, MAN1A1, RPL9P14, FHL3, RBM44, ZNF517, C11orf65,
CLDN16, PEA15, LINC01559, PNP, OR2AT2P, AC090948.2, ZNF687-AS1, ENSG00000264458, LINC01343, ENSG00000250105, ENSG00000279771, AC022916.4, TMED7-TICAM2, XYLT2, RALBP1, LINC02324, TPTE2P7, SEC14L6, ENSG00000258743, HDAC8, NFKBIL1, HERPUD1, ENSG00000251356, HTD2, AC008050.1,
EXOSC10, RNA5SP121, KRT8P47, ZBED11, CCNYL2, ENSG00000255039, MIR5009, LRTM3, BCKDHA, AC027018.1, ENSG00000232242, ENSG00000236713, TP73, CLSTN3, FGF10-AS1, RPL34P22, AC073133.1, ENSG00000233966, ENSG00000274293, ENSG00000235832, SLC39A14, GGTLC2, ENSG00000261548, MIR5582, CNTF,
ADRB3, PKP1, GIMAP1-GIMAP5, AC005740.4, AC090587.2, MRPL32, LOC105373277, DRAM2, ENSG00000259923, COX4I1, ALDH7A1, RN7SL549P, ENSG00000283625, ENSG00000272446, AC005920.2, MYO6, ENSG00000263368, SLC4A1APP2, PIWIL2, CNGA3, RNU6-306P, RNU6-719P, TP53, OR52L2P, ENSG00000235775,
ENSG00000186493, Z98742.1, FIG4, ENSG00000250678, MIR519B, NOX5, LOC105374645, IGHD3-10, AC011352.3, AL031768.1, MIR106B, MIR4525, DNAJC2, PEX12, AC239868.3, AC009127.1, GALNT12, EDDM3A, CREBL2, MIR5688, RPL26P18, LSM1P2, ENSG00000259750, HEYL, CCND1,
OR4H12P, DNASE1, TTC39B, LHFPL7, ING2-DT, AC007620.3, ENSG00000227537, AC012355.1, SNX16, MIR6826, ENSG00000230021, PCLO, AC010834.1, LINC02040, OR6Q1, TCL1B, AC013724.1, SNORD58B, ENSG00000229020, ENSG00000254678, ENSG00000279515, RNU6-1286P, RNU6-255P, GJB1, OR4C12,
TMEM260, ZNF790-AS1, COXFA4P3, FCHO1, ZNF622, AC002519.1, RN7SL846P, ENSG00000240121, AL591848.3, AC090198.1, ENSG00000239395, PASD1, RPL35AP29, RFX5-AS1, NRIP3, MORC3, RTCB, RPS13P2, AC005736.2, KAT8, CABYR, HNRNPK, TMEM275, ENSG00000260223, ENSG00000278988,
FZD8, RPL7AP52, ENSG00000268744, ZWILCH, AL451070.1, ARHGAP40, MIR6846, AC095057.3, MIR4500HG, TMC3, AP005329.2, ENSG00000267336, LUC7L3, LOC100421116, STRBP, TBC1D16, AC010424.3, MIR5586, AC092941.1, ENSG00000249047, ENSG00000226415, ENSG00000237127, AC026320.1, ENSG00000251308, CHERP,
ENSG00000258666, LRRC75A, SNORD114-9, MZT2A, HTR3A, SNORD2, GLYAT, RN7SL825P, RNF2, FOXA3, RARRES2P5, MIR592, AC133480.1, COX6CP5, ATP5PFP2, AC006116.4, ENSG00000279171, MIR548F2, LINC02908, AC068418.1, GLCE, MRE11, LINC00339, ENSG00000225755, ANKRD34B,
DDX43P3, PPP2R3C, ENSG00000280360, AC025539.1, OR51B6, ENSG00000279541, RNU6-642P, ENSG00000258624, IGLV2-8, PROCA1, Metazoa_SRP, ACTL6A, RPS13P1, BLZF1, ENSG00000253683, AC004067.1, ENSG00000237685, AC137894.1, TEDC2, SH3BGR, C5orf22, ENSG00000279356, FXYD6-FXYD2, MIR6888, CDC7,
STAT5A, NCKAP1, ENSG00000224323, COBL, ENSG00000261557, MIR3910-1, APOD, CUL4B, OR2W3, LOC401442, SLC6A4, PGD, ALDH1A1, CDK5RAP2, PLA2G4D, ENSG00000267952, CRB2, TPRN, ZC3H7B, ENSG00000260774, ZNF276, UBXN6, AC012485.1, UQCRC2, ENSG00000264070,
AP001063.1, VASN, MIR548AW, ENSG00000181101, INPP1, ZNF350-AS1, MCOLN1, TXLNB, RNU6-638P, LINC03034, RPL32P4, DGUOK-AS1, ENSG00000279361, AC019186.1, MIR4780, CSTF2, DOT1L, RNA5SP89, IGFBPL1, VTRNA2-1, TRBC1, OR52I1, EBP, ENSG00000232915, TMEM17,
ENSG00000225345, MIR6750, ENSG00000176343, RNA5SP471, KRT79, LSM5, HSPA2-AS1, UBE2Q2P7, ENSG00000269181, RNU2-45P, ENSG00000279422, ENSG00000203362, ENSG00000227036, CTSS, PTPRCAP, ENSG00000225333, ENSG00000219992, CANT1, MAP3K5-AS1, UNC5D, AGBL4, ENSG00000249149, RNU1-141P, MIR3651, MIR218-2,
ENSG00000228132, ZACN, AL353780.1, SULT6B1, HAP1, SPATA42, MT-TI, RNU7-149P, LINC00307, HNRNPKP3, ENSG00000226263, ENSG00000232320, RN7SKP283, ENSG00000254988, ENSG00000264245, SCGB1D4, ENSG00000213443, SGCE, AP000350.5, MIR6860, FNDC8, TLR12P, WDR97, ENSG00000251105, ARHGAP10,
ENSG00000213478, ENSG00000263063, GPANK1, PACSIN1, ENSG00000278995, ENSG00000244490, NDUFA8, RPL26P35, MIR211, WARS1P1, VSTM2B-DT, AL357314.1, ENSG00000259703, ZNF585B, GSC, ATP10D, PALS2, OOSP2, AC245884.8, JCAD, RNU7-151P, AC092687.1, ATP2A1-AS1, RNF145, RN7SKP175,
RN7SKP40, ENSG00000280040, ERICH6-AS1, TMPRSS11GP, ENSG00000276362, ENSG00000244571, LRRIQ1, AQP5-AS1, RNLS, ENSG00000283577, AC093911.1, MPP1, AC010768.2, KRT76, RN7SL488P, MRTFB, IGHV3-35, MLF1, CYP11A1, NCF4, PDGFD, FAM131A, KRT8P19, TPM3, AL121655.1,
PGM1, ENSG00000272853, TYMS, CDC42EP4, DIAPH3, ENSG00000187534, AC003666.1, RRBP1P1, LINC01450, AC009102.2, RPSAP40, SAA3P, ENSG00000273736, RNU6-295P, ENSG00000279509, ENSG00000258790, ENSG00000279190, CLDN2, DDIAS, FUCA2, TUBBP1, RFFL, POMGNT1, IFI44L, AC093639.1,
TTC39A, ABCC11, APLP2, MAP2K1, PRR16, GS1-24F4.2, STRIP1, ENSG00000244479, CFAP299, AC022140.1, PGM5, AL590302.1, AL031056.1, RPL23AP28, AC009262.1, PROZ, GHRHR, NUP50-DT, LYRM7, ENSG00000255257, ENSG00000228181, RNU6-972P, COP1P1, TRAV26-1, AL611929.1,
SLC10A1, ENSG00000278977, HMCES, LAD1, NSUN2, ENSG00000236894, TMEM79, LINC01692, ENSG00000259285, ENSG00000248626, TMEM269, ALDH1B1, NXF1, RNU6-1141P, RNU6-1068P, ENSG00000257954, ENSG00000233464, ENSG00000259843, ENSG00000220871, SCN1B, IL18RAP, LOC124905176, STIM2-AS1, COX6B1P7, CGGBP1,
AC015727.1, KAT2B, WDR76, ENSG00000267321, RPS27AP16, AC106052.1, ZNF829, MINDY2-DT, FITM2, ENSG00000234279, CLVS2, HMGN1P23, SNORA50C, ENSG00000214347, NDUFS5, VWA5B2, ENSG00000255234, CBY1, CCDC13-AS1, LINC01748, RGS7BP, ENSG00000220725, TAF11, RNU6-1089P, ENSG00000251427,
HIC2, SLC16A7, AC011374.2, AC122129.2, ENSG00000257094, SKP1, ENSG00000253861, KCTD13, ENSG00000267150, IFT25, JAK2, CDK2, RSPRY1, SRP68, TRIM35, SMAD7, PGP, RNY1P14, ENSG00000273812, ENSG00000229629, NTM-AS2, AL451074.5, SELENOM, CDK20, ENSG00000278013,
AMIGO2, LOC730338, IQGAP1, SPATS1, CD101-AS1, ENSG00000238190, HCRTR2, ENSG00000250860, VAT1L, ENSG00000259229, PTPA, ENSG00000204188, NPHS2, TMEM62, GMNN, POLA2, RNA5SP139, ENSG00000251535, ZW10, RNU6-47P, UQCRB, NMTRQ-TTG12-1, LINC01925, CATSPERG, TMEM256P2,
NET1, LINC02817, MEAK7, ZMAT5, IL12B, ENSG00000264311, ZNF134, ENSG00000270690, AL357033.3, ENSG00000229303, TILRLS, ZNF17, AL392086.1, ST20, AC027702.1, KLF9, RNU6-936P, ENSG00000230372, ENSG00000271350, ATP5MGL, LINC02869, RNU6-130P, CCDC93, LOC100420864, MAPK8IP1,
PRRT4, LINC02402, OR6A2, MIR520D, AL160290.1, RNASE11, STRN3, HDGF, ENSG00000260618, PKD1P6, LOC100505942, AL583859.1, AC018926.2, LOC124904380, ENSG00000228007, LOC105372295, WASHC4, ENSG00000234925, AC092120.1, RMC1, KDELR1, ENSG00000213376, LINC02401, ENSG00000216519, AL135924.2,
ENSG00000273137, CD1E, AC016405.1, LINC02201, MIR3617, ENSG00000282742, TSPAN11, SCTR-AS1, MIR3120, LOC105377862, SPRYD4, PTRHD1, ENSG00000215283, BUD31P1, ENSG00000227862, ENSG00000204434, ARL16, AC068112.1, RPL21P74, MIR924, LINC01433, ENSG00000271456, ENSG00000230185, AC006369.2, AC134508.1,
ENSG00000231366, RIMKLA, COX10, PHTF2, ENSG00000229878, TRAV36DV7, ENSG00000228225, LOC107985532, LINC01846, ENSG00000271278, ENSG00000251062, ENSG00000256708, MPIG6B, RGPD3, EIF3K, ENSG00000274242, BCL9, PRDX4, HS6ST2-AS1, ANKRD9, MYL9, SRGAP3, MIR1237, LINC01686, OGN,
AC134407.1, KLHL20, TRIM32, FHOD1, BPIFB1, RNU6-42P, LOC124909383, RIPPLY1, RPS6P19, SGPP1, GLYCTK, KRT23, ZNF438, CBLN1, GPR179, RNA5SP127, RNU6-1238P, ZNF616, TBC1D8-AS1, MIR4422HG, AC004982.1, NDUFB2-AS1, ENSG00000269139, ANKIB1, PRTN3,
RN7SL443P, SHFL, CNPY2, CYSTM1, ENSG00000279860, ENSG00000228948, THOC7, ENSG00000253615, POLR2C, TRADD, ENSG00000274680, AC063919.1, AP005121.1, AC008966.2, LOC124903670, SGSM2, ENSG00000256774, ENSG00000232101, MISO1, LOC105377730, RNU6-1069P, RSPO3, DGAT2, ENSG00000279799, AC053503.5,
ENSG00000232063, KBTBD12, KIAA0930, AC007637.1, CAMK4, RN7SKP7, HLA-H, ENSG00000281769, AC025265.2, CRELD1, ENSG00000249904, MTRES1P1, ZFYVE16, LHX8, MIR450A1, PDHX, OR8B10P, ADD2, RTTN, SUCLG1, GPR150, ENSG00000226683, RPL15P4, ZNF138, ENSG00000260765,
ENSG00000260658, ENSG00000235042, CERK, AC135457.1, ENSG00000258427, FBLN7, RFPL4AP5, BORA, AC024909.1, ANAPC11, REG4, OLFM3, SEC13, LOC102606466, AL049835.1, HCG11, RNU6-990P, AC096721.1, RNASEH2A, ENSG00000213400, LINC02593, CFHR3, COL3A1, LINC01970, MIR4266,
LINC03111, AC114928.1, ENSG00000260909, ENSG00000219681, ENSG00000279223, AC099314.1, GNAT3, BMP8B, ENSG00000226048, LINC00898, LINC02491, ENSG00000259874, AC106028.3, AL117378.2, LINC02730, CCDC9B, DCAF1, NEK10, CDK5RAP1, KRTAP10-2, RPSAP65, CD44-DT, AC124066.1, AC093424.1, ENSG00000280162,
HOXA2, CCDC68, AC012464.3, RNU6-982P, ASAH2B, AC090987.1, SIGLEC9, PCDHGB1, ENSG00000218173, SMG8, PARP1, ASAH2, ENSG00000279001, AL121672.1, AC113355.1, SDCCAG8, CCDC88C, ENSG00000224388, KRT35, CYLD-AS1, ENSG00000234379, TACC2, RN7SL250P, NEDD8-MDP1, MAP3K21,
PTP4A3, AC087393.2, AC063948.1, ENSG00000262950, ZNF34, MED15, ABHD16B, DAPL1, PRORSD1P, BCAN-AS2, NCMAP, FANCA, ACVR2A, LOC100420580, HLA-L, BRWD1P3, PROK1, ENSG00000226211, OR51G1, TMEM72-AS1, RNU6-170P, ENSG00000213673, MARCHF11-AS1, ENSG00000234522, PSMG3-AS1,
ENSG00000234383, DEFB108B, AC005229.4, SCARNA22, SCAP, C10orf90, FAM110C, NFE2L1, ZBTB39, ZNF510, ENSG00000225067, AC004466.1, RN7SL265P, ENSG00000283495, RPS2P20, WDFY1, ZBTB2, LINC02473, IGHVII-49-1, SARAF, BEND3, MAN2A1, VWFP1, CACNA2D3-AS1, AL139420.2,
DRD4, IGFL3, AC016383.1, RN7SKP132, CTAGE14P, LOC645266, ENSG00000267102, APOL4, MIR323A, MIR3612, MIR138-1, LOC107985101, RPSAP53, LNCMB2, RPN2, ENSG00000225078, AL031280.1, AC100807.2, LOC105372041, ICAM3, WDR13, ENSG00000226352, ADD3, CNBD2, PLLP,
ENSG00000283635, MIR340, KCNK12, ENSG00000228275, ENSG00000235685, LOC105375448, ENSG00000217120, TM9SF3, LOC124900380, AC016251.1, DUT-AS1, MTIF3, ATG101, CDC40, VN1R38P, TMEM201, RPL7P24, PSKH2, ZNF767P, NUCKS1P1, MED4-AS1, PODXL, RPS5P4, ENSG00000235159, RN7SL168P,
CSH2, ARTN, STXBP6, ENSG00000234192, COX5BP8, PEX39, AC074344.2, PARD6B, PDPR2P, ENSG00000258955, SETD1A, ENSG00000230121, AC087280.2, ENSG00000236957, RNU2-55P, LOC101929269, AL133355.1, MGAM2, AL139240.1, UGT1A3, ENSG00000243832, RNU6-559P, RN7SL318P, MGAT3, ENSG00000268049,
GOLGA6A, BASP1-AS1, STK3, CD14, AC010451.2, ENTPD4, ASXL1, GOLGA6L1, AL591167.1, FARP2, AP001595.1, C1QTNF1-AS1, AC130324.1, GALNT5, MIR3193, ENSG00000274760, ERLIN2, LOC124902595, PSMG4, AC010335.1, MYH7B, EFCAB7, CLN5, ZNF429, LOC100421093,
LINC01179, MROH7, TRA2B, RNU2-69P, USP3-AS1, CEDORA, SLCO5A1, ENSG00000261423, CACNA2D1, ENSG00000253799, AC008992.1, FBXW8, SULT1C5P, PPFIA3, TPM2, RNU6-387P, ENSG00000214812, TBL1X, TFIP11-DT, ZNF461, ENSG00000213187, ENSG00000259545, AC007036.2, AC079070.1, COX6C,
ENSG00000271177, SNORD65, OR2B8, TTK, FMO6P, AP002518.2, ENSG00000279779, ENSG00000241636, CCR10, ENSG00000241547, ENSG00000225760, HNRNPA1P57, ADGRA3P1, MTCO1P21, GLUL, CTDP1-DT, AL499627.2, SETD5, AC013436.1, SNORD52, LINC02175, SNORA75B, ENSG00000273719, RPL18P13, ENSG00000215409,
KLF2, LOC124904363, EGFR, RN7SL57P, AC021188.1, AC011498.2, ENSG00000230845, RPL24, AC013565.3, LOC101928188, SEPTIN8, LINC02347, AC022898.2, HNRNPUL1, ENSG00000240790, GC, ENSG00000213045, SULT1D1P2, MAN1A2, ENSG00000203531, POU2F1, CCDC82, ENSG00000251311, ACTRT3, ENSG00000280200,
LINC01145, MAFF, ENSG00000215871, LINC01227, DDX41, LMO3, CUL9, TTTY15, YWHAH-AS1, ENSG00000218730, PES1, H4C8, ENSG00000283123, WRAP53, C1RL-AS1, CRADD, ENSG00000240033, SPTLC3, UQCRHP1, VPS26BP1, ENSG00000266501, ENSG00000204791, ACOT6, ENSG00000259318, YWHAB,
PAGE4P1, LINC00917, ENSG00000258679, SLIT1-AS1, ZNF511, LCAT, ENSG00000260678, RN7SKP188, KIAA1328P1, ATP5F1B, AC067969.2, PHF13, DNAJC5, AC093677.2, ZP3, CLUHP5, ENSG00000231334, AC009446.1, AUH, TRIM60, RPS4XP13, MIR4307, ENSG00000199880, PRLR, HAPLN2,
KLHL5, CCDC194, PAGE1, TBCEL, TRAM1L1, AC018616.1, ELMOD3, ENSG00000181222, TMED1, ENSG00000237833, CA1, H3-7, ENSG00000226455, GPR78, CNIH4, ENSG00000069712, PEX5L, LINC03235, ENSG00000264431, IFI30, PALB2, MIR653, INPP5A, APCDD1L, ENSG00000213761,
LOC105369165, CAMK2A, ENSG00000233047, ZP1, PEX26, ARL2BPP10, LCE1E, ADGRG7, ADNP-AS1, COPS3P1, MYOCOS, ZNF775-AS1, ENSG00000184188, ENSG00000259319, ENSG00000237953, RN7SL657P, MYADM, KAT5, ENSG00000237679, ENSG00000248511, ENSG00000213120, RPL9P6, CENPCP1, PMM1, H2AC7,
CARMIL3, BLTP3A, CD27, AC046143.2, AL359382.1, AC012409.1, OR52J3, ENSG00000249766, RN7SL159P, NPR1, LELP1, FAM157A, ENSG00000251504, SSBP1, ROPN1L, SPIRE1, MIR377, MOGAT2, MMRN2, HES6, ESYT3, TTI1, ENSG00000279753, C1QBP, MAK,
PGBD5, DNMBP, ENSG00000269549, CR1, ENSG00000268889, STX5, NRSN2-AS1, APLP1, MRPL35, VAPA, RN7SL43P, AC008060.4, RASSF7, SYTL5, OTOG, TAF1L, ENSG00000271711, TMEM200C, SSB, MRGPRG, ALOX15, ENSG00000225505, AC009107.1, CCDC32, GCGR,
TIRAP, LINC01637, SCN2B, ENSG00000260272, C16orf82, LCE1A, EPHB2, ENSG00000249661, E2F5, ENTPD5, DLGAP2, LYPD6, TRAJ18, ENSG00000230465, MARVELD3, NPAS4, MIR194-2HG, AC097716.1, PROS1, TSLIG2, POLH, ENSG00000253181, IL22, ENSG00000251368, RIN1,
ENSG00000244247, AC079336.1, VWC2, CHFR, ENSG00000252337, ENSG00000231525, AC011773.2, RPL26P27, LINC01117, SLC25A33, HSPD1, PWWP2A, ENSG00000233683, FAM20B, OR2V1, LOC105376588, KCNH8, BMP2K-DT, ENSG00000213770, MYO7A, ENSG00000279136, AL157813.1, UBE2T, RORB, TNFRSF13C,
AL354984.1, LOC124903098, AP001496.2, ENSG00000256678, PPP1R26-AS1, ENSG00000258704, SFT2D1, SLC22A6, ENSG00000273106, ENSG00000216331, RPA2, ENSG00000240163, LINC01487, RN7SL252P, AL356017.1, CNTN1, ENSG00000229048, ENSG00000199218, RPL32P6, ENSG00000279380, MTSS2, GAPDHP47, ENSG00000185607, MIR6779, ATMINP1,
RNVU1-31, GPR68, AL137798.1, BMP2K, AC117394.2, ZWINT, RNU6-796P, MICALL2, PSMD8, LOC124901197, MTATP6P1, OR13Z3P, GALM, AC003682.1, ENSG00000250731, TP53INP2, AC006148.1, ENSG00000243085, RNA5SP252, SLC66A2P1, RAB11FIP2, ENSG00000230097, MIR758, ENSG00000235090, KRT18P15,
NHLRC4, PRKCZ-AS1, SESN2, ENSG00000229190, WEE2P1, ENSG00000264444, PSMA1, AL353681.1, ENPP1, ENSG00000280274, ENSG00000255265, ENSG00000219951, AL354919.1, ENSG00000223401, COX6B1P6, MIR548X2, CLPP, ENSG00000215368, ACE2, FOCAD-AS1, MT-CO1, MAPK14, MICAL3, POU2F3-AS1, AL359636.1,
ZG16B, CIROZ, ENSG00000227236, MGAT1, MLLT10P2, SPMIP11, HNRNPRP2, LOC124900316, BTG1, AC111198.1, ARHGEF38-IT1, PTDSS2, ZDHHC1P1, AL390208.1, RDM1P5, ASH1L-AS1, OR1E3, SDR9C7, MALT1-AS1, LIF-AS2, TDRD12, AC073429.2, CAND1, ZFTRAF1, ENSG00000240704,
CCNG2, ENSG00000259088, AC116348.1, RNU6-175P, MIR3135B, ARHGEF7-AS2, GALNT1, SMS, LOC124900457, AL592464.1, ENSG00000258130, ANK1, RNU6-661P, JMJD8, CFAP57, AC032019.2, ENSG00000251396, PLGRKT, TAS2R63P, RPL7AP37, LINC00853, NCOR2, ENSG00000279137, TRBV5-5, SLX4,
MRPL41, RASSF2, LOC105375070, AC010973.2, ENSG00000236862, SMCO2, ENSG00000182057, PRPF18, ENSG00000215447, HSPA5-DT, TTYH2, DYNLT1, AL359752.1, CAPN15, ENSG00000279390, AL031772.1, ENSG00000255595, LOC124900282, NUP50, ASXL2, H1-2, KCNIP4, FSTL1, GNMT, RPS4XP12,
ENSG00000229593, MUC19, CDK2AP1, AC024451.4, XPC, RPL8P5, LOC105375589, MIR3689D2, KBTBD11-OT1, PTPN14, CCL19, TAT, LOC124904813, ENSG00000227725, ENSG00000229505, AP001157.1, AC110285.6, IGLVV-66, ENSG00000255145, ENSG00000267299, CACUL1, IQCM, DRG1P2, LRRC37A15P, SIDT1,
PLSCR5, DELE1, OTOR, CD247, MRGPRF-AS1, HLTF, AL161638.1, FBXW5, RAD23B, TRPC2, AC010307.3, DCTN1-AS1, LINC00427, RNU6-284P, LINC02845, EIF3I, SEMA7A, ILF3-DT, PSPC1, PRODH2, MIR3926-2, NAXD-AS1, F5, ENSG00000267383, BEAN1,
LINC03099, ZNF625, FIBCD1, ENSG00000269388, RNU6-171P, HADHAP1, SLC25A40, RNU6-921P, AC110285.5, LINC02947, BTAF1, ZFPL1, ANG, ENSG00000231541, BORCS7, ENSG00000255409, ZBTB7A, BIK, RP2, ENSG00000231808, PRR29-AS1, POLR1C, LOC101928628, CDK8, DCSTAMP,
CDK4, TRIM16L, RFPL4AP4, ENSG00000140650, ENSG00000217416, TYW1, LOC100420680, PHLDB3, LINC01750, RPL6P2, EEF1A1P17, RPS19P5, OR2G3, AC009093.6, MIR4528, RPL36AP11, TMEM141, ENSG00000227514, MIR3919, IL1RAP, SPMIP4, LOC101927847, LDHC, CYSLTR2, ENSG00000213069,
MIR2909, AL023584.1, ENSG00000226133, FAM50B, LOC100505782, ENSG00000217680, DDX25, ENSG00000271397, ENSG00000283171, AR, SELENOOLP, AC022762.2, DMKN, MTHFD2P1, FZD4-DT, KRT18P42, AL035427.1, RNU6-607P, KRTAP3-2, AC021146.12, ALS2, ZNF568, RPL7AP3, AC027514.1, SNORA40,
AC027097.2, AC023347.1, KCTD7, MIR6821, COA6-AS1, LOC124905171, LOC105374524, ZRANB2-DT, LINC02932, ENSG00000278914, AC010761.6, GLCCI1, LOC105375050, MIR3140, ENSG00000235083, LOC100130801, RAP1A, RNU6-502P, HTATIP2, TPI1, ENSG00000253919, RN7SL353P, LOC124900315, C1orf50, SLC25A53,
ASH2LP3, PAQR8, MUC15, XRN2, LINC02420, AC040934.1, ANKRD55, AL109741.3, RPL9P12, WDR86-AS1, GPD1L, SLC61A1, ENSG00000174403, SLC39A7, KRT19, ENSG00000270842, ENSG00000254979, ENSG00000256209, AC034213.1, AC072062.1, BNIP3P19, GKN1, ZNF519P4, TVP23A, PLA2G6

Factor: AR (androgen receptor)
